GOBP_INTERMEDIATE_FILAMENT_BUNDLE_ASSEMBLY
Homo sapiens, MSigDB 2026.2.Hs, GO biological process

intermediate filament bundle assembly

Exact source: GO:0045110

Members (9):
BBLN, EPPK1, KRT14, KRT17, NEFH, NEFL, NEFM, PKP1, PKP2
